Organism: Homo sapiens
Source: ChEA3 tissue library, prostate
Content: genes co-expressed with the factor in samples of this tissue

Co-expressed genes (300):
RPL21P103, RP11-335F8.2, LA16C-360H6.2, TOMM20P4, RPLP1P13, IFITM9P, RP11-696L21.2, PTP4A2P2, RP11-713H12.1, TM6SF1, RP1-228H13.1, RP11-1018J11.1, RP11-328C8.2, CTD-2515H24.1, CLEC14A, RP11-61K20.1, WI2-2334D6.1, RP1-101K10.4, TRAV8-5, OR1L8, CARD16, UBBP5, RAB11AP1, CETP, AKR1B1P7,
RPSAP7, OR4C46, CTD-2302E22.1, ZNF705B, FTLP15, FTLP5, RP11-793I11.1, RPL7AP64, FABP5P10, ATP5PBP6, RP13-258O15.1, RP3-399J4.2, ARF4P1, RPS7P13, HNRNPA1P71, HMGB1P29, RP11-10D7.5, RP1-290F12.3, HNRNPA3P7, AC013470.8, PSMC1P9, CTD-2046J7.1, H3C9P, RPL12P39, GUSBP8,
RP11-307L3.2, AC004692.5, AP000281.1, RP11-316E14.2, SLC25A6P4, RPL7P56, SLC25A6P2, RP11-193E15.4, UBA52P3, TPT1P2, RPLP0P7, RPL17P2, ARPC3P5, RPL11P5, RP11-438P9.2, RPL35P9, RBMX2P5, ICAM2, MYL12AP1, RP11-3K16.1, PGDP1, RPL27AP8, RP11-123J14.1, BDH2P1, RP11-606P2.1,
RP11-454P7.1, RPS27AP1, UBE2D3P1, RP11-114F3.2, EIF1P3, MMRN1, RPL21P10, RPL12P34, CTD-2587H24.1, CTB-47B8.1, RPS26P54, RP11-439I14.1, MTND4LP1, RP1-181J22.1, RP11-218F4.2, RP11-1099M24.8, HSPA8P20, RP11-173E2.1, RP11-3D23.1, RPL23AP41, RP11-166B14.1, RPL34P27, RPL3P11, SLC25A5P2, RP11-336N8.3,
RP11-259P15.4, AMD1P2, RP11-73B8.1, RPL5P28, RP11-255I10.1, IGSF23, AC068522.4, RP11-449L13.2, RPL31P63, ERP29P1, RP11-248J23.5, RP11-84H6.1, RPL15P21, FDPSP5, RP11-407P2.1, TUBBP9, RP11-325E14.2, HTR1B, HNRNPA1P24, RPL35AP21, RP11-864G5.1, RPL21P67, RP11-467I20.3, LSM3P2, RPS26P11,
ATP5MC2P4, FTLP2, RPS15AP24, RPL7P12, RPL31P35, AC002310.17, HMGB1P13, RP11-713C19.2, GAPDHP31, BTF3P13, RP11-941H19.2, ELOCP2, YWHAZP2, GAPDHP14, RP11-346C16.4, PSG9, TCN2, MMP1, EIF4A1P9, CTD-2267D19.4, HNRNPA1P23, RP11-30K9.1, GS1-21A4.2, RPL34P18, EIF3LP1,
RP11-680H20.1, PRR29, RPL23AP75, RPL3P10, RP1-249H1.3, AC073072.7, AC012065.5, EIF4A2P4, GAPDHP70, RPL7P49, RP11-123M21.2, HMGB1P26, AC097711.1, CTD-2228K2.2, NPM1P32, RPL21P65, RPL5P25, RPL5P35, RPL21P132, SPATA3, AP000797.1, NDUFB4P12, HNRNPCP6, RPL36AP40, RP11-715J22.1,
RP4-792G4.3, AC002069.5, RPL15P2, RPL21P11, EIF3LP2, RPL21P127, EFEMP1, RPL3P5, HMGB3P5, GS1-44D20.1, ADGRF5P2, ZNF705D, GAPDHP76, RPL13AP23, ZNF705G, ARGFX, RP11-686D22.7, RPS4XP20, HNRNPA1P56, RPL9P2, RPS15AP38, PPIAP15, RP11-734J24.1, AC098824.6, RP11-435F17.1,
CLEC1A, SETP4, GAPDHP28, RPL17P43, CCL15-CCL14, RPL21P2, RPL7P38, ST13P19, BTF3P10, RPL12P35, RPL17P26, ECSCR, RPL35P1, RPL7P24, RPS3AP49, DNAJB5P1, RPL12P8, HNRNPA1P55, RPL36AP21, RPL7P13, RPL5P6, RP11-157F20.1, ANXA2P2, RPL21P39, AC008694.2,
RPL7P59, PROS2P, RPL10AP5, RPL12P41, HMGB1P4, GPATCH11P1, RP11-745A24.2, RPL21P4, RPS26P8, RP11-452G18.1, EEF1B2P1, RP1-292B18.1, RGS4, RP11-324H7.1, RP11-392P7.1, AC013429.5, RP11-9D8.1, RP3-375P9.2, RPS3P6, RPL14P3, RP11-209A2.1, AC111155.1, RP11-113C12.2, ATP5F1AP3, RPEL1,
RPL17P33, RP5-1009N12.1, LRRC17, RPS4XP3, NPM1P31, DNAJA1P2, AP000357.4, RPL21P111, AC079834.1, RPL21P120, RPL9P18, RPL19P21, RPSAP63, HNRNPKP3, AC016734.2, RP11-761B3.1, NOP56P1, GAPDHP69, RP11-129B9.1, AC010677.5, RPL7P33, RPL7P44, PTGES3P3, SDHCP4, RP11-83J16.3,
RP11-299L17.1, RP1-159M24.1, LRRC43, NPM1P19, RP11-564A8.4, EIF4A2P3, RP11-219G10.1, BCLAF1P2, ERVFRD-1, ACVRL1, RP1-127B20.4, RPL7P47, RPL5P32, AC006386.1, AC012005.1, RPL5P22, CCDC197, RP11-613M5.2, RPSAP74, RPL5P11, RP11-274E7.2, MYCT1, RP11-104G3.7, RPS10P3, CTA-351J1.1

Transcription factor: PHOX2A (paired like homeobox 2A)
